TP63 (tumor protein p63)
Homo sapiens, ChEA3 tissue library, all tissues

Content: genes co-expressed with the factor in samples of this tissue

Co-expressed genes (300):
DSC3, PERP, TRIM29, CERS3, DSG3, CLCA2, SERPINB5, SERPINB13, CAPNS2, IRF6, PKP1, SFN, KRT5, GJB3, DSG1, KRT14, GJB5, COL17A1, DSC1, GJB2, NECTIN1, DSP, ADGRF4, KRT15, GPR87,
SDC1, KRT17, GJB6, IFFO2, WFDC5, ABCA12, CDH3, KPLCE, IL20RB, FLG2, FAT2, KRT6A, CLDN1, KRT6B, ZNF750, LYPD3, KRT1, TNS4, PNLIPRP3, FGFBP1, KRTDAP, LAD1, LAMC2, GRHL3, BPIFC,
JUP, FLG, CDSN, LCE2B, CALML5, PTHLH, HR, LORICRIN, LCE2C, ANXA8L1, LAMA3, KRT77, LAMB3, KRT16, CASP14, LCE1C, KLF5, CSTA, TACSTD2, KLK7, KRT6C, ALOXE3, ANXA8, PGLYRP3, LY6G6C,
PKP3, CALML3, DUOXA1, AQP3, KLK5, FERMT1, SERPINB12, SACK1B, KPRP, GJB4, S100A14, NCCRP1, LCE1E, LGALS7B, LCE2D, DMKN, AADACL2, ASPRV1, FOXN1, LGALS7, DSC2, HAS3, CWH43, LCE6A, KRT2,
S100A7, ALOX12B, ALS2CL, LY6D, PLCH2, SACK1C, KRT10, LCE2A, IVL, PPL, KRT75, POF1B, PLA2G4F, BNC1, AHNAK2, TMPRSS11D, MICALL1, TGM1, SBSN, COL7A1, SPINK5, LCE1B, ITGA6, MMP10, SERPINA12,
LCE1F, PGLYRP4, SCEL, IL37, SPRR1B, IL36RN, SPRR2G, SACK1G, ITGB6, CTC-518B2.8, SERINC2, SH3RF2, LCE1A, GLTP, DUSP7, PSAPL1, PLA2G4E, SEMA3F, EPPK1, ITGB4, C1orf116, PROM2, S100A7A, PPP1R13L, EVPL,
C22orf23, TINAGL1, WFDC12, KRT17P2, FZD6, RP1-20N18.10, A2ML1, CRYBG1, SPRR2E, ESRP1, MPZL2, SACK1H, JAG1, GSDMC, CPA4, CNOT12, PI3, HES2, KCTD11, MTRNR2L2, IGFL3, STK24, NECTIN4, GBP6, CRYBG2,
NDRG1, SOX15, KRT16P3, DUOX1, F3, LCE5A, KLK10, AREG, FHIP1A, JAG2, CD9, HAL, SPRR1A, UGT1A7, RARG, MYO1B, RIPK4, CBLC, ITGA3, XG, GJA1, CDHR1, ITGA2, IL36G, ARHGEF5,
LIMA1, PLA2G2F, EHF, IGHV2-70, MICAL2, CLTB, FXYD3, RP11-443P15.2, CD109, SEMA4B, SDR16C5, ENDOU, GSDMA, GALNT3, CELSR1, IRX4, GRHL1, KIF13A, SPRR2A, CAST, SPRR2D, CLEC2A, TENM2, ARTN, EFNB1,
SLURP1, PTGFRN, MAP3K6, NIPAL1, CTNNBIP1, KCNK7, BMAL2, RAB25, RAPGEFL1, SPINT1, FAM25BP, CTNND1, KIAA1671, F11R, GRHL2, CST6, AMOTL1, CDC42BPG, CDH1, PLA2G4D, DST, PTPRK, CAPN1, FABP5P7, TGFA,
FAM110C, TMBIM1, SH3PXD2A, SPRR2B, LAMB4, NOTCH3, ARHGEF4, CXCL14, CD207, SERPINB4, KLK8, RDH12, S100A2, ALDH3B2, SULT2B1, EPHX3, ARHGEF37, ATP11B, TFAP2A, TMEM79, SPRR4, RAB38, ITPKC, NHSL3, CNFN,
FGFR3, IGHV3-13, NIPAL2, PARD6G, AJUBA, ZNF185, SLC20A2, MST1R, UPP1, RNF39, FBLIM1, KRT79, S100A16, ZDHHC5, ZBTB7C, RORA, RAET1G, PLEK2, EPGN, ITPR3, DCD, PLEKHG5, TMEM40, SERPINB7, AWAT2
